Oxyphilic adenoma
Homo sapiens, Enrichr library Jensen DISEASES

Set type: genes associated with a disease
Resource: http://diseases.jensenlab.org/

Genes (24):
- PAX2 (paired box 2)
- PRCC (proline rich mitotic checkpoint control factor)
- PVALB (parvalbumin)
- SYNGR3 (synaptogyrin 3)
- AMACR (alpha-methylacyl-CoA racemase)
- FNIP2 (folliculin interacting protein 2)
- CLDN8 (claudin 8)
- KRT7 (keratin 7)
- CLDN7 (claudin 7)
- CA9 (carbonic anhydrase 9)
- CDH16 (cadherin 16)
- TFEB (transcription factor EB)
- HSA-MIR-1233-3P
- HYAL4 (hyaluronidase 4)
- NKX2-1 (NK2 homeobox 1)
- HSA-MIR-7-1-3P
- S100A1 (S100 calcium binding protein A1)
- MME (membrane metalloendopeptidase)
- HSA-MIR-106B-3P
- VIRMA (vir like m6A methyltransferase associated)
- FNIP1 (folliculin interacting protein 1)
- FLCN (folliculin)
- SETD3 (SET domain containing 3, actin N3(tau)-histidine methyltransferase)
- TFE3 (transcription factor binding to IGHM enhancer 3)
